Bacillus thuringiensis serovar kurstaki str. HD73: curated Gene Ontology annotations
Source: UniProt-GOA
Evidence codes: EXP inferred from experiment; IDA direct assay; IMP mutant phenotype; NAS non-traceable author statement

carbohydrate metabolic process (biological process, GO:0005975)
- drdA (5-deoxy-D-ribulose 1-phosphate aldolase): involved in, IDA PMID:30082730
- drdI (5-deoxyribose 1-phosphate isomerase): involved in, IDA PMID:30082730

carbohydrate phosphorylation (biological process, GO:0046835)
- drdK (5-deoxyribose kinase): involved in, IDA PMID:30082730

toxic metabolite repair (biological process, GO:0110052)
- drdK: involved in, NAS PMID:30082730
- drdA: involved in, IMP PMID:30082730
- drdI: involved in, IMP PMID:30082730

ATP binding (molecular function, GO:0005524)
- drdK: enables, IDA PMID:30082730

S-methyl-5-thioribose kinase activity (molecular function, GO:0046522)
- drdK: enables, EXP PMID:30082730

aldehyde-lyase activity (molecular function, GO:0016832)
- drdA: enables, IDA PMID:30082730

carbohydrate kinase activity (molecular function, GO:0019200)
- drdK: enables, IDA PMID:30082730

intramolecular oxidoreductase activity, interconverting aldoses and ketoses (molecular function, GO:0016861)
- drdI: enables, IDA PMID:30082730

manganese ion binding (molecular function, GO:0030145)
- drdA: enables, IDA PMID:30082730
